microRNA set: SMAD protein signal transduction (GO:0060395)
Species: Homo sapiens
Database: miEAA, GO Annotations indirect mature

microRNAs (949):
hsa-let-7a-2-3p, hsa-let-7a-3p, hsa-let-7a-5p, hsa-let-7b-3p, hsa-let-7b-5p, hsa-let-7c-3p, hsa-let-7c-5p, hsa-let-7d-5p, hsa-let-7e-5p, hsa-let-7f-1-3p, hsa-let-7f-2-3p, hsa-let-7f-5p, hsa-let-7g-3p, hsa-let-7g-5p, hsa-let-7i-5p, hsa-miR-1-3p, hsa-miR-100-5p, hsa-miR-101-3p, hsa-miR-101-5p, hsa-miR-103a-2-5p, hsa-miR-103a-3p, hsa-miR-106a-3p, hsa-miR-106a-5p, hsa-miR-106b-3p, hsa-miR-106b-5p,
hsa-miR-10a-5p, hsa-miR-10b-5p, hsa-miR-1180-3p, hsa-miR-1184, hsa-miR-1185-1-3p, hsa-miR-1185-2-3p, hsa-miR-1200, hsa-miR-1205, hsa-miR-1207-3p, hsa-miR-122-5p, hsa-miR-1225-3p, hsa-miR-1227-5p, hsa-miR-1228-3p, hsa-miR-122b-3p, hsa-miR-1233-3p, hsa-miR-1233-5p, hsa-miR-1234-3p, hsa-miR-1236-3p, hsa-miR-1238-3p, hsa-miR-124-3p, hsa-miR-1244, hsa-miR-1245b-3p, hsa-miR-1249-5p, hsa-miR-1253, hsa-miR-1255b-2-3p,
hsa-miR-125a-3p, hsa-miR-125a-5p, hsa-miR-125b-5p, hsa-miR-1260b, hsa-miR-1264, hsa-miR-1266-3p, hsa-miR-1267, hsa-miR-127-3p, hsa-miR-1273h-5p, hsa-miR-1277-5p, hsa-miR-128-1-5p, hsa-miR-128-2-5p, hsa-miR-128-3p, hsa-miR-1286, hsa-miR-1289, hsa-miR-1292-3p, hsa-miR-1294, hsa-miR-1301-3p, hsa-miR-1301-5p, hsa-miR-1304-3p, hsa-miR-1304-5p, hsa-miR-1305, hsa-miR-130a-3p, hsa-miR-130b-3p, hsa-miR-132-3p,
hsa-miR-1321, hsa-miR-1324, hsa-miR-134-3p, hsa-miR-134-5p, hsa-miR-135a-5p, hsa-miR-135b-5p, hsa-miR-137-3p, hsa-miR-139-3p, hsa-miR-139-5p, hsa-miR-140-3p, hsa-miR-141-3p, hsa-miR-142-3p, hsa-miR-142-5p, hsa-miR-143-3p, hsa-miR-143-5p, hsa-miR-144-3p, hsa-miR-144-5p, hsa-miR-145-3p, hsa-miR-145-5p, hsa-miR-1468-3p, hsa-miR-146a-5p, hsa-miR-1470, hsa-miR-148a-3p, hsa-miR-148b-3p, hsa-miR-149-3p,
hsa-miR-149-5p, hsa-miR-150-5p, hsa-miR-152-3p, hsa-miR-153-5p, hsa-miR-154-5p, hsa-miR-155-5p, hsa-miR-1587, hsa-miR-15a-5p, hsa-miR-15b-5p, hsa-miR-16-5p, hsa-miR-17-3p, hsa-miR-17-5p, hsa-miR-181a-5p, hsa-miR-181b-2-3p, hsa-miR-181b-3p, hsa-miR-181b-5p, hsa-miR-182-5p, hsa-miR-1827, hsa-miR-183-5p, hsa-miR-185-3p, hsa-miR-185-5p, hsa-miR-186-3p, hsa-miR-186-5p, hsa-miR-187-5p, hsa-miR-188-5p,
hsa-miR-18a-3p, hsa-miR-18a-5p, hsa-miR-18b-5p, hsa-miR-1908-5p, hsa-miR-1909-3p, hsa-miR-190a-3p, hsa-miR-1910-3p, hsa-miR-1913, hsa-miR-1914-3p, hsa-miR-192-3p, hsa-miR-192-5p, hsa-miR-193a-3p, hsa-miR-193b-3p, hsa-miR-193b-5p, hsa-miR-194-3p, hsa-miR-195-5p, hsa-miR-196a-3p, hsa-miR-196a-5p, hsa-miR-196b-5p, hsa-miR-197-3p, hsa-miR-199a-5p, hsa-miR-19a-3p, hsa-miR-19a-5p, hsa-miR-19b-1-5p, hsa-miR-19b-2-5p,
hsa-miR-19b-3p, hsa-miR-200a-3p, hsa-miR-200b-3p, hsa-miR-200c-3p, hsa-miR-202-3p, hsa-miR-202-5p, hsa-miR-203a-3p, hsa-miR-203b-3p, hsa-miR-204-5p, hsa-miR-205-5p, hsa-miR-2052, hsa-miR-206, hsa-miR-208b-5p, hsa-miR-20a-5p, hsa-miR-20b-5p, hsa-miR-21-3p, hsa-miR-21-5p, hsa-miR-211-5p, hsa-miR-2110, hsa-miR-2113, hsa-miR-2115-3p, hsa-miR-212-3p, hsa-miR-214-5p, hsa-miR-215-5p, hsa-miR-216a-3p,
hsa-miR-216a-5p, hsa-miR-216b-5p, hsa-miR-217-5p, hsa-miR-218-5p, hsa-miR-22-3p, hsa-miR-221-3p, hsa-miR-221-5p, hsa-miR-222-3p, hsa-miR-223-5p, hsa-miR-224-5p, hsa-miR-2276-5p, hsa-miR-2277-3p, hsa-miR-2278, hsa-miR-23a-3p, hsa-miR-23a-5p, hsa-miR-23b-3p, hsa-miR-23b-5p, hsa-miR-24-3p, hsa-miR-2467-3p, hsa-miR-25-3p, hsa-miR-25-5p, hsa-miR-2681-5p, hsa-miR-2682-3p, hsa-miR-26a-5p, hsa-miR-26b-5p,
hsa-miR-27a-3p, hsa-miR-27b-3p, hsa-miR-296-3p, hsa-miR-299-3p, hsa-miR-29a-3p, hsa-miR-29a-5p, hsa-miR-29b-1-5p, hsa-miR-29b-2-5p, hsa-miR-29b-3p, hsa-miR-29c-3p, hsa-miR-300, hsa-miR-301a-3p, hsa-miR-301b-3p, hsa-miR-302a-3p, hsa-miR-302a-5p, hsa-miR-302b-3p, hsa-miR-302c-3p, hsa-miR-302d-3p, hsa-miR-302e, hsa-miR-3065-3p, hsa-miR-3065-5p, hsa-miR-30a-3p, hsa-miR-30a-5p, hsa-miR-30b-3p, hsa-miR-30b-5p,
hsa-miR-30c-1-3p, hsa-miR-30c-2-3p, hsa-miR-30c-5p, hsa-miR-30d-5p, hsa-miR-31-3p, hsa-miR-31-5p, hsa-miR-3117-3p, hsa-miR-3118, hsa-miR-3119, hsa-miR-3121-3p, hsa-miR-3123, hsa-miR-3124-3p, hsa-miR-3127-3p, hsa-miR-3133, hsa-miR-3135b, hsa-miR-3136-5p, hsa-miR-3138, hsa-miR-3147, hsa-miR-3148, hsa-miR-3149, hsa-miR-3151-5p, hsa-miR-3153, hsa-miR-3154, hsa-miR-3158-5p, hsa-miR-3164,
hsa-miR-3165, hsa-miR-3170, hsa-miR-3177-5p, hsa-miR-3178, hsa-miR-3180, hsa-miR-3180-3p, hsa-miR-3183, hsa-miR-3186-3p, hsa-miR-3187-3p, hsa-miR-3190-5p, hsa-miR-3192-5p, hsa-miR-3194-5p, hsa-miR-3196, hsa-miR-3198, hsa-miR-32-5p, hsa-miR-320a-3p, hsa-miR-323a-3p, hsa-miR-323b-3p, hsa-miR-324-3p, hsa-miR-324-5p, hsa-miR-326, hsa-miR-329-3p, hsa-miR-329-5p, hsa-miR-330-5p, hsa-miR-331-3p,
hsa-miR-335-5p, hsa-miR-337-3p, hsa-miR-338-3p, hsa-miR-33a-3p, hsa-miR-340-5p, hsa-miR-342-3p, hsa-miR-342-5p, hsa-miR-34a-3p, hsa-miR-34a-5p, hsa-miR-34b-3p, hsa-miR-34c-5p, hsa-miR-3529-3p, hsa-miR-3609, hsa-miR-361-5p, hsa-miR-3612, hsa-miR-3613-3p, hsa-miR-3616-5p, hsa-miR-362-3p, hsa-miR-362-5p, hsa-miR-3620-5p, hsa-miR-3622b-5p, hsa-miR-363-3p, hsa-miR-363-5p, hsa-miR-3650, hsa-miR-3657,
hsa-miR-3658, hsa-miR-3659, hsa-miR-3660, hsa-miR-3661, hsa-miR-3664-3p, hsa-miR-3665, hsa-miR-3666, hsa-miR-3667-3p, hsa-miR-367-3p, hsa-miR-3670, hsa-miR-3678-3p, hsa-miR-3679-3p, hsa-miR-3680-3p, hsa-miR-3681-3p, hsa-miR-3685, hsa-miR-3689a-3p, hsa-miR-3689b-3p, hsa-miR-3689c, hsa-miR-3689d, hsa-miR-369-3p, hsa-miR-3690, hsa-miR-3691-3p, hsa-miR-3692-3p, hsa-miR-371a-5p, hsa-miR-371b-3p,
hsa-miR-371b-5p, hsa-miR-372-3p, hsa-miR-372-5p, hsa-miR-373-3p, hsa-miR-373-5p, hsa-miR-374a-3p, hsa-miR-374a-5p, hsa-miR-374b-3p, hsa-miR-374c-5p, hsa-miR-375-3p, hsa-miR-376a-3p, hsa-miR-376c-3p, hsa-miR-377-3p, hsa-miR-377-5p, hsa-miR-378a-3p, hsa-miR-378a-5p, hsa-miR-378b, hsa-miR-378c, hsa-miR-378d, hsa-miR-378e, hsa-miR-378f, hsa-miR-378h, hsa-miR-378i, hsa-miR-381-3p, hsa-miR-384,
hsa-miR-3912-5p, hsa-miR-3913-3p, hsa-miR-3914, hsa-miR-3917, hsa-miR-3922-5p, hsa-miR-3924, hsa-miR-3925-5p, hsa-miR-3926, hsa-miR-3929, hsa-miR-3934-3p, hsa-miR-3940-5p, hsa-miR-3941, hsa-miR-3942-3p, hsa-miR-3943, hsa-miR-3944-5p, hsa-miR-3973, hsa-miR-3976, hsa-miR-411-5p, hsa-miR-421, hsa-miR-422a, hsa-miR-423-5p, hsa-miR-424-5p, hsa-miR-425-5p, hsa-miR-4251, hsa-miR-4252,
hsa-miR-4255, hsa-miR-4257, hsa-miR-4260, hsa-miR-4263, hsa-miR-4265, hsa-miR-4266, hsa-miR-4267, hsa-miR-4268, hsa-miR-4271, hsa-miR-4273, hsa-miR-4274, hsa-miR-4277, hsa-miR-4279, hsa-miR-4282, hsa-miR-4283, hsa-miR-4284, hsa-miR-4287, hsa-miR-429, hsa-miR-4290, hsa-miR-4294, hsa-miR-4295, hsa-miR-4296, hsa-miR-4309, hsa-miR-4311, hsa-miR-4313,
hsa-miR-4322, hsa-miR-4324, hsa-miR-4328, hsa-miR-433-3p, hsa-miR-433-5p, hsa-miR-4420, hsa-miR-4425, hsa-miR-4433a-3p, hsa-miR-4433a-5p, hsa-miR-4433b-5p, hsa-miR-4435, hsa-miR-4436a, hsa-miR-4436b-3p, hsa-miR-4436b-5p, hsa-miR-4438, hsa-miR-4439, hsa-miR-4442, hsa-miR-4446-5p, hsa-miR-4455, hsa-miR-4458, hsa-miR-4462, hsa-miR-4463, hsa-miR-4467, hsa-miR-4469, hsa-miR-4471,
hsa-miR-4477a, hsa-miR-4478, hsa-miR-4480, hsa-miR-4485-5p, hsa-miR-4486, hsa-miR-4489, hsa-miR-4492, hsa-miR-4498, hsa-miR-449a, hsa-miR-449b-5p, hsa-miR-4500, hsa-miR-4501, hsa-miR-4502, hsa-miR-4507, hsa-miR-450a-1-3p, hsa-miR-450b-5p, hsa-miR-4511, hsa-miR-452-3p, hsa-miR-452-5p, hsa-miR-4524a-3p, hsa-miR-4524a-5p, hsa-miR-4524b-3p, hsa-miR-4524b-5p, hsa-miR-4526, hsa-miR-4528,
hsa-miR-4530, hsa-miR-4537, hsa-miR-454-3p, hsa-miR-455-3p, hsa-miR-4632-5p, hsa-miR-4638-5p, hsa-miR-4639-3p, hsa-miR-4640-5p, hsa-miR-4648, hsa-miR-4649-3p, hsa-miR-4649-5p, hsa-miR-4651, hsa-miR-4652-3p, hsa-miR-4654, hsa-miR-4656, hsa-miR-4660, hsa-miR-4664-5p, hsa-miR-4666a-3p, hsa-miR-4667-3p, hsa-miR-4667-5p, hsa-miR-4668-3p, hsa-miR-4668-5p, hsa-miR-4671-3p, hsa-miR-4671-5p, hsa-miR-4675,
hsa-miR-4676-3p, hsa-miR-4677-3p, hsa-miR-4677-5p, hsa-miR-4679, hsa-miR-4685-3p, hsa-miR-4691-5p, hsa-miR-4693-3p, hsa-miR-4695-5p, hsa-miR-4699-3p, hsa-miR-4700-5p, hsa-miR-4701-5p, hsa-miR-4704-5p, hsa-miR-4708-3p, hsa-miR-4710, hsa-miR-4715-3p, hsa-miR-4716-3p, hsa-miR-4720-3p, hsa-miR-4722-3p, hsa-miR-4722-5p, hsa-miR-4723-3p, hsa-miR-4724-5p, hsa-miR-4725-3p, hsa-miR-4725-5p, hsa-miR-4726-5p, hsa-miR-4728-3p,
hsa-miR-4728-5p, hsa-miR-4731-5p, hsa-miR-4733-3p, hsa-miR-4735-5p, hsa-miR-4736, hsa-miR-4739, hsa-miR-4741, hsa-miR-4742-3p, hsa-miR-4743-3p, hsa-miR-4747-5p, hsa-miR-4752, hsa-miR-4756-5p, hsa-miR-4757-5p, hsa-miR-4760-3p, hsa-miR-4763-5p, hsa-miR-4766-3p, hsa-miR-4767, hsa-miR-4768-3p, hsa-miR-4769-5p, hsa-miR-4772-3p, hsa-miR-4775, hsa-miR-4778-3p, hsa-miR-4779, hsa-miR-4783-5p, hsa-miR-4789-3p,
hsa-miR-4789-5p, hsa-miR-4793-3p, hsa-miR-4795-5p, hsa-miR-4796-3p, hsa-miR-4799-5p, hsa-miR-4800-5p, hsa-miR-4804-3p, hsa-miR-483-3p, hsa-miR-484, hsa-miR-485-5p, hsa-miR-486-3p, hsa-miR-486-5p, hsa-miR-487a-3p, hsa-miR-487b-3p, hsa-miR-489-3p, hsa-miR-490-3p, hsa-miR-490-5p, hsa-miR-491-5p, hsa-miR-493-5p, hsa-miR-495-3p, hsa-miR-495-5p, hsa-miR-497-5p, hsa-miR-499a-3p, hsa-miR-499b-3p, hsa-miR-5000-3p,
hsa-miR-5001-5p, hsa-miR-5002-3p, hsa-miR-5002-5p, hsa-miR-5003-5p, hsa-miR-5009-5p, hsa-miR-500a-3p, hsa-miR-500b-5p, hsa-miR-501-5p, hsa-miR-5010-3p, hsa-miR-5011-5p, hsa-miR-503-3p, hsa-miR-503-5p, hsa-miR-5047, hsa-miR-505-3p, hsa-miR-505-5p, hsa-miR-507, hsa-miR-508-5p, hsa-miR-5088-3p, hsa-miR-5089-3p, hsa-miR-510-3p, hsa-miR-510-5p, hsa-miR-5100, hsa-miR-511-3p, hsa-miR-512-3p, hsa-miR-513a-5p,
hsa-miR-5193, hsa-miR-5194, hsa-miR-5196-5p, hsa-miR-519a-3p, hsa-miR-519b-3p, hsa-miR-519c-3p, hsa-miR-519d-3p, hsa-miR-520a-3p, hsa-miR-520b-3p, hsa-miR-520c-3p, hsa-miR-520d-3p, hsa-miR-520d-5p, hsa-miR-520e-3p, hsa-miR-520f-3p, hsa-miR-520g-3p, hsa-miR-520h, hsa-miR-524-3p, hsa-miR-524-5p, hsa-miR-525-3p, hsa-miR-526b-3p, hsa-miR-542-3p, hsa-miR-543, hsa-miR-544a, hsa-miR-544b, hsa-miR-545-3p,
hsa-miR-548a-3p, hsa-miR-548a-5p, hsa-miR-548aa, hsa-miR-548ab, hsa-miR-548ac, hsa-miR-548ad-5p, hsa-miR-548ae-3p, hsa-miR-548ae-5p, hsa-miR-548ah-3p, hsa-miR-548ah-5p, hsa-miR-548aj-3p, hsa-miR-548aj-5p, hsa-miR-548ak, hsa-miR-548am-3p, hsa-miR-548am-5p, hsa-miR-548ao-3p, hsa-miR-548ap-3p, hsa-miR-548ap-5p, hsa-miR-548aq-3p, hsa-miR-548aq-5p, hsa-miR-548ar-3p, hsa-miR-548ar-5p, hsa-miR-548as-5p, hsa-miR-548at-3p, hsa-miR-548au-3p,
hsa-miR-548au-5p, hsa-miR-548av-3p, hsa-miR-548av-5p, hsa-miR-548aw, hsa-miR-548ay-3p, hsa-miR-548ay-5p, hsa-miR-548az-3p, hsa-miR-548az-5p, hsa-miR-548b-5p, hsa-miR-548bb-3p, hsa-miR-548bb-5p, hsa-miR-548c-3p, hsa-miR-548c-5p, hsa-miR-548d-3p, hsa-miR-548d-5p, hsa-miR-548e-3p, hsa-miR-548f-3p, hsa-miR-548f-5p, hsa-miR-548g-3p, hsa-miR-548g-5p, hsa-miR-548h-3p, hsa-miR-548h-5p, hsa-miR-548i, hsa-miR-548j-3p, hsa-miR-548j-5p,
hsa-miR-548k, hsa-miR-548l, hsa-miR-548n, hsa-miR-548o-5p, hsa-miR-548p, hsa-miR-548s, hsa-miR-548t-3p, hsa-miR-548t-5p, hsa-miR-548v, hsa-miR-548w, hsa-miR-548x-3p, hsa-miR-548x-5p, hsa-miR-548y, hsa-miR-548z, hsa-miR-549a-3p, hsa-miR-551b-5p, hsa-miR-552-3p, hsa-miR-557, hsa-miR-558, hsa-miR-5581-3p, hsa-miR-5582-3p, hsa-miR-5585-3p, hsa-miR-5586-5p, hsa-miR-5589-5p, hsa-miR-559,
hsa-miR-5590-3p, hsa-miR-564, hsa-miR-5680, hsa-miR-5688, hsa-miR-5690, hsa-miR-570-3p, hsa-miR-5701, hsa-miR-5702, hsa-miR-573, hsa-miR-574-3p, hsa-miR-574-5p, hsa-miR-576-5p, hsa-miR-582-5p, hsa-miR-584-3p, hsa-miR-587, hsa-miR-588, hsa-miR-589-3p, hsa-miR-590-3p, hsa-miR-590-5p, hsa-miR-595, hsa-miR-603, hsa-miR-606, hsa-miR-6072, hsa-miR-6077, hsa-miR-6078,
hsa-miR-6079, hsa-miR-608, hsa-miR-6081, hsa-miR-6086, hsa-miR-609, hsa-miR-6132, hsa-miR-6134, hsa-miR-615-3p, hsa-miR-616-3p, hsa-miR-616-5p, hsa-miR-6165, hsa-miR-619-3p, hsa-miR-619-5p, hsa-miR-624-3p, hsa-miR-627-3p, hsa-miR-627-5p, hsa-miR-628-3p, hsa-miR-631, hsa-miR-633, hsa-miR-635, hsa-miR-637, hsa-miR-642a-5p, hsa-miR-644a, hsa-miR-646, hsa-miR-6499-3p,
hsa-miR-650, hsa-miR-6501-5p, hsa-miR-6502-5p, hsa-miR-6504-3p, hsa-miR-6505-5p, hsa-miR-6507-3p, hsa-miR-6507-5p, hsa-miR-6508-3p, hsa-miR-6509-3p, hsa-miR-651-3p, hsa-miR-6511a-5p, hsa-miR-6512-3p, hsa-miR-6514-3p, hsa-miR-6515-3p, hsa-miR-6515-5p, hsa-miR-6516-5p, hsa-miR-652-3p, hsa-miR-653-3p, hsa-miR-653-5p, hsa-miR-655-3p, hsa-miR-655-5p, hsa-miR-657, hsa-miR-660-3p, hsa-miR-661, hsa-miR-662,
hsa-miR-663a, hsa-miR-663b, hsa-miR-665, hsa-miR-670-3p, hsa-miR-671-5p, hsa-miR-6715a-3p, hsa-miR-6715b-3p, hsa-miR-6720-3p, hsa-miR-6720-5p, hsa-miR-6721-5p, hsa-miR-6722-3p, hsa-miR-6727-3p, hsa-miR-6729-5p, hsa-miR-6731-3p, hsa-miR-6733-5p, hsa-miR-6735-3p, hsa-miR-6735-5p, hsa-miR-6736-3p, hsa-miR-6737-5p, hsa-miR-6738-5p, hsa-miR-6739-3p, hsa-miR-6739-5p, hsa-miR-6740-5p, hsa-miR-6741-3p, hsa-miR-6744-3p,
hsa-miR-6745, hsa-miR-6747-5p, hsa-miR-6748-5p, hsa-miR-6749-3p, hsa-miR-675-3p, hsa-miR-675-5p, hsa-miR-6750-3p, hsa-miR-6750-5p, hsa-miR-6752-3p, hsa-miR-6756-3p, hsa-miR-6756-5p, hsa-miR-6757-5p, hsa-miR-6758-5p, hsa-miR-6760-3p, hsa-miR-6766-5p, hsa-miR-6768-5p, hsa-miR-6769b-3p, hsa-miR-6770-5p, hsa-miR-6772-5p, hsa-miR-6774-5p, hsa-miR-6778-3p, hsa-miR-6778-5p, hsa-miR-6779-5p, hsa-miR-6780a-5p, hsa-miR-6780b-5p,
hsa-miR-6781-3p, hsa-miR-6781-5p, hsa-miR-6782-5p, hsa-miR-6785-5p, hsa-miR-6787-5p, hsa-miR-6788-5p, hsa-miR-6792-3p, hsa-miR-6793-5p, hsa-miR-6794-5p, hsa-miR-6795-3p, hsa-miR-6796-3p, hsa-miR-6797-5p, hsa-miR-6798-5p, hsa-miR-6799-5p, hsa-miR-6800-5p, hsa-miR-6801-3p, hsa-miR-6802-5p, hsa-miR-6807-5p, hsa-miR-6808-5p, hsa-miR-6810-3p, hsa-miR-6811-3p, hsa-miR-6812-5p, hsa-miR-6814-3p, hsa-miR-6814-5p, hsa-miR-6815-3p,
hsa-miR-6815-5p, hsa-miR-6816-3p, hsa-miR-6816-5p, hsa-miR-6819-3p, hsa-miR-6819-5p, hsa-miR-6820-3p, hsa-miR-6820-5p, hsa-miR-6822-5p, hsa-miR-6823-5p, hsa-miR-6826-3p, hsa-miR-6828-5p, hsa-miR-6829-5p, hsa-miR-6832-3p, hsa-miR-6832-5p, hsa-miR-6833-5p, hsa-miR-6834-3p, hsa-miR-6836-5p, hsa-miR-6838-5p, hsa-miR-6839-3p, hsa-miR-6845-3p, hsa-miR-6846-3p, hsa-miR-6847-5p, hsa-miR-6849-3p, hsa-miR-6851-5p, hsa-miR-6853-5p,
hsa-miR-6854-3p, hsa-miR-6855-5p, hsa-miR-6856-5p, hsa-miR-6858-3p, hsa-miR-6859-3p, hsa-miR-6860, hsa-miR-6865-5p, hsa-miR-6867-5p, hsa-miR-6872-3p, hsa-miR-6872-5p, hsa-miR-6875-3p, hsa-miR-6877-3p, hsa-miR-6877-5p, hsa-miR-6879-5p, hsa-miR-6880-5p, hsa-miR-6881-3p, hsa-miR-6883-5p, hsa-miR-6884-5p, hsa-miR-6885-3p, hsa-miR-6887-3p, hsa-miR-6889-3p, hsa-miR-6890-3p, hsa-miR-6891-3p, hsa-miR-6892-3p, hsa-miR-6893-5p,
hsa-miR-7-5p, hsa-miR-708-5p, hsa-miR-7106-5p, hsa-miR-7107-5p, hsa-miR-7108-5p, hsa-miR-711, hsa-miR-7111-3p, hsa-miR-7112-5p, hsa-miR-7113-3p, hsa-miR-7114-5p, hsa-miR-7150, hsa-miR-7151-3p, hsa-miR-7152-5p, hsa-miR-7155-5p, hsa-miR-7156-3p, hsa-miR-7156-5p, hsa-miR-7158-3p, hsa-miR-7160-5p, hsa-miR-744-5p, hsa-miR-7515, hsa-miR-760, hsa-miR-762, hsa-miR-764, hsa-miR-766-3p, hsa-miR-766-5p,
hsa-miR-767-5p, hsa-miR-770-5p, hsa-miR-7703, hsa-miR-7843-5p, hsa-miR-7847-3p, hsa-miR-7851-3p, hsa-miR-7856-5p, hsa-miR-7974, hsa-miR-8054, hsa-miR-8055, hsa-miR-8058, hsa-miR-8059, hsa-miR-8062, hsa-miR-8066, hsa-miR-8069, hsa-miR-8071, hsa-miR-8075, hsa-miR-8076, hsa-miR-8080, hsa-miR-8081, hsa-miR-8083, hsa-miR-8084, hsa-miR-8089, hsa-miR-8485, hsa-miR-874-5p,
hsa-miR-875-5p, hsa-miR-877-3p, hsa-miR-887-5p, hsa-miR-888-5p, hsa-miR-890, hsa-miR-892c-3p, hsa-miR-92a-3p, hsa-miR-92b-3p, hsa-miR-93-5p, hsa-miR-933, hsa-miR-934, hsa-miR-936, hsa-miR-937-3p, hsa-miR-937-5p, hsa-miR-939-3p, hsa-miR-940, hsa-miR-943, hsa-miR-944, hsa-miR-9500, hsa-miR-96-3p, hsa-miR-96-5p, hsa-miR-98-3p, hsa-miR-98-5p, hsa-miR-99a-5p
